Urticina crassicornis: curated Gene Ontology annotations
Source: UniProt-GOA
Evidence codes: EXP inferred from experiment; ISS sequence or structural similarity

extracellular region (cellular component, GO:0005576)
- P0DUG3 (Crassicorin-II): located in, EXP PMID:28796463
- C9EIC7 (DELTA-actitoxin-Ucs1a): located in, ISS
- A0A1X9QHL1 (Crassicorin-I): located in, EXP PMID:28796463

nematocyst (cellular component, GO:0042151)
- P0DUG3: located in, ISS
- C9EIC7: located in, ISS

A2-type glycerophospholipase activity (molecular function, GO:0004623)
- A7LCJ2 (Phospholipase A2 A2-actitoxin-Ucs2a): enables, EXP PMID:20553498
